Disease: primary ovarian insufficiency 1
Species: Mus musculus
Database: Alliance of Genome Resources disease annotations
Description: A primary ovarian insufficiency that has material basis in premutations in the FMR1 gene on chromosome Xq27.3, within a region defined as POF1 (Xq26-q28).
Identifier: DOID:0080857
Synonyms: FMR1-related primary ovarian insufficiency; fragile X-associated primary ovarian insufficiency; Fragile X Premature Ovarian Failure; POF1; premature ovarian failure 1
Parent terms: is a X-linked monogenic disease; is a primary ovarian insufficiency
Evidence codes: IEA electronic annotation

Associated genes (1):
- Fmr1 (fragile X messenger ribonucleoprotein 1): implicated via orthology, IEA based on FMR1 (Hsa)
